# ZNF554 (zinc finger protein 554)

Organism: Homo sapiens
Source: ChEA3, ARCHS4 co-expression library
Content: the 300 genes whose expression follows the factor's most closely across public RNA-seq samples

Co-expressed genes (300):
SLC35E3, ZNF556, CA5A, FAM221A, ZBTB8B, ZBTB8A, HERC2P8, GEMIN6, ZNF793, TSLIG3C, ZNF506, HERC2P5, RPS6KA5, NMNAT1, ZNF445, TLCD2, MPV17L, NPFFR1, AP4S1, LRRC57, C5AR2, OPHN1, TCF23, PSPN, GTF2IRD2,
HCAR1, NSRP1, ORC6, PEX26, ARMC10, TRIM73, TRIM72, CNKSR3, ORC4, ACBD7, RASGRP3, EBPL, ZNF70, ZNF713, TMEM192, ZNF891, SPIRE2, TCEANC2, AP1M1, MCF2L2, SLC9A4, ZNF850, OPA3, ZNF665, ZNF26,
METTL21A, KPNA5, TMEM266, CCDC122, MORN3, XKR9, ZNF774, SH2D3A, OLA1P2, ZNF383, ADAMTS4, OR7D2, MGAT4C, SLC25A16, SPACA6, PKD1L2, ZKSCAN3, DAND5, RBM22P2, PDE4C, KIR3DX1, BCAS4, SPC25, XPNPEP3, PCDHGA6,
IHO1, ZNF8, ZNF382, PCDHA4, CATSPERG, MRPS17P1, RILPL1, C2CD3, L2HGDH, ATP1A4, ZBTB25, USHBP1, TBC1D8B, CCNB3P1, ABCC9, ZNF431, ZNF785, CYSLTR1, ADGRD2, CNR2, PGBD4, ZNF716, ZNF320, OR7E94P, CLN3,
SPRYD4, IDO2, HNRNPA1P54, DAPK2, TSPAN10, CEACAM22P, P2RX5-TAX1BP3, ZDHHC24, METTL2B, IZUMO2, OLA1P3, USP8, ZNF674, ZNF843, GABPB2, SLC28A2, FAM110D, ORAI2, ZNF726, MPLKIP, EFCAB11, SLC36A2, ZNF490, WTIP, NEK5,
PPP5D1P, FAM227A, KCTD19, SCIMP, PCDHB1, CMC2, RDH13, NUGGC, KLHL33, MED15P9, PLEKHD1, SCAND2P, SLC52A1, PCSK7, HINFP, SLC27A5, SLC26A8, MOGAT3, ELOCP33, AGO3, RHBG, FRMPD1, KIF6, MANSC1, BNIP3P28,
MTND4P30, ZNF283, BNIP3P37, TERB1, LINC02210, SHISA9, DISP2, PRR19, TOGARAM2, TMEM213, YIPF4, NDUFV3, TMEM105, COL28A1, HELB, RNFT2, AFMID, SPINK9, KCNG4, MTO1, PXMP4, RPP14, MTFMT, XKR4, LYRM4,
SBF2, HFE, SLC60A2, LRTOMT, ZNF829, ZNF90P3, CHRNA7, SCLY, ZNF766, CDHR4, SULT1C2, WDPCP, FAM153CP, EFCAB12, ZNF844, CFAP74, INMT, ZNF273, UBXN2A, PLA2G4C, BCL2L15, FOXL2NB, ZBTB3, ACOT11, CHST6,
LRRC36, LRRD1, PDZD7, ADAMTSL3, RAD51D, TMEM212, FAM177A1, OPRD1, STMND1, PCDHA9, ZNF396, F2RL3, FUT2, PDCD6IPP2, DHODH, MARVELD3, AMD1P4, FBXL18, SMIM31, GK5, AAMDC, LRCH3, GNRHR2, DRAXIN, TAF8,
ZNF605, TSSC2, LYPD5, TRIM41, IRGQ, RPS6P20, NOS1, DMC1, CYB5R5, MAPKAPK5, SLC14A2, IFT22, POLR2J3, HYKK, GALR1, ANKS4B, SLC25A45, ZNF791, GOSR1, CFAP92, DMAC2L, PAAF1, ZNF587, ASB3, ASPA,
PTGES3L, NOL9, GFOD2, ABHD1, WNT9B, FBXL20, CENPK, FBXO48, CDKL5, OR13I1P, NMTRS-TGA3-1, IGHD1-1, IGHD1-14, IGHD1-20, IGHD1-26, IGHD1-7, IGHD1OR15-1A, IGHD1OR15-1B, IGHD2-21, IGHD4-11, IGHD4-17, IGHD4-23, IGHD4-4, IGHD4OR15-4A, IGHD4OR15-4B,
IGHD5-12, IGHD5-18, IGHD5-24, IGHD5-5, IGHD5OR15-5A, IGHD5OR15-5B, IGHD6-13, IGHD6-19, IGHD6-25, IGHD6-6, IGHD7-27, IGHVIII-22-2, TRBD1, TRDD1, TRDD2, TRDD3, TRIM60P10Y, ELOCP4, CCDC27, LRRC74B, ASB18, CYP4F8, IGHD3OR15-3A, IGHD3OR15-3B, DDX50P1
